# regulation of dendritic spine development

Organism: Homo sapiens
Source: Gene Ontology annotations
Aspect: biological process
Evidence codes: IBA biological aspect of ancestor; IDA direct assay; IEA electronic annotation; IMP mutant phenotype; ISS sequence or structural similarity; TAS traceable author statement

Any process that modulates the rate, frequency, or extent of dendritic spine development, the process whose specific outcome is the progression of the dendritic spine over time, from its formation to the mature structure.

Genes annotated directly (5):
- ARF6 (ARF GTPase 6): involved in, ISS; IBA; IEA
- CAMK2B (calcium/calmodulin dependent protein kinase II beta): involved in, TAS PMID:18817731
- DISC1 (DISC1 scaffold protein): involved in, IEA
- FMR1 (fragile X messenger ribonucleoprotein 1): involved in, IDA PMID:16631377; IEA
- PPFIA2 (PPFI scaffold protein A2): involved in, IMP PMID:30021165

Genes annotated directly: involved in, ISS (4):
- CPEB3 (cytoplasmic polyadenylation element binding protein 3)
- TANC2 (tetratricopeptide repeat, ankyrin repeat and coiled-coil containing 2)
- KIF1A (kinesin family member 1A)
- MEF2C (myocyte enhancer factor 2C)

Further genes annotated to more specific terms (41):
- PTPRD (protein tyrosine phosphatase receptor type D)
- GRIN3A (glutamate ionotropic receptor NMDA type subunit 3A)
- CUX2 (cut like homeobox 2)
- CFL1 (cofilin 1)
- IL2 (interleukin 2)
- DBN1 (drebrin 1)
- BAIAP2 (BAR/IMD domain containing adaptor protein 2)
- CAMK1 (calcium/calmodulin dependent protein kinase I)
- LRP8 (LDL receptor related protein 8)
- GPRASP3 (G protein-coupled receptor associated sorting protein family member 3)
- LPAR1 (lysophosphatidic acid receptor 1)
- PSEN1 (presenilin 1)
- NEURL1 (neuralized E3 ubiquitin protein ligase 1)
- SHANK3 (SH3 and multiple ankyrin repeat domains 3)
- SLC30A1 (solute carrier family 30 member 1)
- CAPRIN1 (cell cycle associated protein 1)
- NGEF (neuronal guanine nucleotide exchange factor)
- GRM5 (glutamate metabotropic receptor 5)
- STAU2 (staufen double-stranded RNA binding protein 2)
- C21orf91 (chromosome 21 open reading frame 91)
- IL1RAPL1 (interleukin 1 receptor accessory protein like 1)
- APOE (apolipoprotein E)
- EEF2K (eukaryotic elongation factor 2 kinase)
- SHANK1 (SH3 and multiple ankyrin repeat domains 1)
- NLGN1 (neuroligin 1)
- ITSN1 (intersectin 1)
- FOXO6 (forkhead box O6)
- EPHB2 (EPH receptor B2)
- PTPRS (protein tyrosine phosphatase receptor type S)
- SRGAP2C (SLIT-ROBO Rho GTPase activating protein 2C)
- DHX36 (DEAH-box helicase 36)
- DTNBP1 (dystrobrevin binding protein 1)
- ZMYND8 (zinc finger MYND-type containing 8)
- NLGN2 (neuroligin 2)
- LLPH (LLP homolog, long-term synaptic facilitation factor)
- MAPRE3 (microtubule associated protein RP/EB family member 3)
- CAPRIN2 (caprin family member 2)
- EFNA1 (ephrin A1)
- PAFAH1B1 (platelet activating factor acetylhydrolase 1b regulatory subunit 1)
- DLG5 (discs large MAGUK scaffold protein 5)
- RELN (reelin)

Identifier: GO:0060998
Parent terms: is a regulation of developmental process
Regulates: regulates dendritic spine development
Child terms with annotated genes: positive regulation of dendritic spine development (37); negative regulation of dendritic spine development (9)
